Organism: Homo sapiens
Source: DisGeNET, all sources
Class: Neoplastic Process

Score below 0.1, mostly text-mined (26):
MLH1, TGFBR2, BRAF, MRC1, CD274, ACVR2A, AKT1, ATR, CDKN2A, CDX2, CHEK1, CTLA4, CTNNB1, MTOR, HLA-A, HMMR, LMAN1, MSH2, POLE, TGFB1, VEGFA, HSPH1, KRT20, LIAT1, MIR552,
MICA

Disease: Microsatellite instability-high colorectal cancer
UMLS: C4544822
